# STRADB (STE20 related adaptor beta)

Organism: Homo sapiens
Source: KEA3, GTEx.coexp library
Content: genes co-expressed with the kinase across GTEx samples

Co-expressed genes (300):
MPP1, NQO2, TESC, SLC4A1, TCEANC, RNF123, ZNF321P, E2F2, OR52M1, POLL, SNORD115-18, GAGE12E, RNA5S3, HBA1, MKRN1, CDA, MTMR14, MIR4665, OR56A3, DMTN, UBAP1, MIR548AG1, TAGAP, OR52B4, GAGE12C,
BPGM, HAGH, HUS1, RPIA, UBXN6, TMLHE, OR51J1, LSM12, RNA5S15, OR51I1, COMMD9, SDHAF3, RNA5S10, MIR2053, C9orf78, UBALD2, SPTA1, RNASE2, TMED1, R3HDM4, TWF2, HBZ, CT47A5, MIR517B, OR51D1,
RAB5IF, STMP1, HBM, C11orf21, OR52N1, OR51A7, GYPB, OR52H1, METTL9, MIR3923, ADIPOR1, POLR2J, HBQ1, MIR383, IFIT1B, CDC34, SNORD43, PSTPIP1, CT47A10, TTTY17B, SH2B2, KDM7A-DT, FAM117A, GUK1, IBA57,
OR51F2, MIR3156-3, SRRD, IL40, PHOSPHO1, MAP2K3, NUTM2A-AS1, MFSD2B, AHSP, EIF2AK1, PRR20C, USP17L26, LINC00853, USP17L17, RNA5S6, MBNL3, OR51V1, CT47A11, VSTM1, PRR20D, SNORA58B, RNA5S8, OR52E4, XK, CYREN,
AGO2, H2BC4, MIR548AB, SNORD36C, OR52A5, USP17L24, GSPT1, WDR45, OR52E2, AMIGO3, TMIGD2, RHAG, PADI4, TIMM17B, SHLD1, MIR892C, SIAH2, MIR3201, SLC25A37, GPX1, TTTY17C, MCOLN1, TCP11L2, CEACAM3, OR51S1,
KLF1, OR51B6, GOLGA2P2Y, RNA5S14, SIGLEC7, OR52W1, BCL2L1, ZNF787, ARRB2, GYPA, MIR4770, CEACAM8, RNA5S12, USP17L20, TRIM58, HBG1, NFE2, LINC00570, HBG2, MIR5579, CNPPD1, OR56B4, MIR1270, RHD, GMPR,
GYPE, GATA1, C11orf40, CT47A4, HPS1, MIR4445, ASCC2, TMEM71, CR1L, OR51M1, OR51T1, UBA52, OAZ1, RBM38, CCNDBP1, BMP2K, TMEM140, RILP, CT47A3, OR56A1, RNASE3, GAGE12D, CLC, TMEM86B, CD300LB,
OR52E8, YY1AP1, TSPO2, OR52B2, NT5M, UBE2F, CD300A, ST6GALNAC4, HBB, FCN1, SDHAF2, UBE2D1, RNF10, OR56A4, GLRX5, MIR4699, TSPAN32, MIR514A3, USP17L30, CT47A7, FECH, HMBS, BTNL10P, MIR504, SUPT4H1,
AKIRIN2, RNA5S16, MIR30D, PRR20B, RHCE, OR51H1, OR56A5, ZNF586, NCR1, OR51I2, NSUN3, MED11, SLC25A39, FBXO7, SLC25A51, GP9, PPBP, ALAS2, SPNS3, TANGO2, LSM10, OR2W3, PF4, PPM1A, EMC3,
TBC1D25, BLVRB, SLFN14, HBA2, PLCL2, OR51Q1, RNA5S7, GYPC, DCAF12, PGLYRP1, FKBP8, ZMAT5, MIMS2, MIR320D2, USP17L25, OSBP2, OR51L1, OR51G2, RNA5S4, USP17L19, GRAP2, MARCHF8, MIR101-2, RNA5S11, RNA5S2,
ABCC13, MIR548AE2, LYL1, OR52Z1, CA3-AS1, MIR3661, ARHGAP19-SLIT1, FBXO6, UBL7, POC1B, CT47A2, RNASEK, UBB, ATOSB, MIR520B, TREM1, USP17L28, GFI1B, DPM2, OR52A1, USP17L29, RNA5S5, NINJ2, AOAH, PRAM1,
OR52K2, EPB42, MIR5583-1, SNAI3, PILRA, CTAGE15, PCED1B-AS1, BABAM1, TRIM10, HCST, CT47A8, OR52I2, HBD, CEBPE, USP17L12, RELT, GAGE2C, RNA5S13, SMIM1, MIR4327, NPRL3, DCANP1, CT47A9, SH2D1B, USP17L27
